# trans-golgi network membrane

Organism: Homo sapiens
Source: Harmonizome dataset COMPARTMENTS Curated Protein Localization Evidence Scores
Set type: cellular component
Association: protein-cellular component associations by integrating evidence from manual literature curation
Measurement: association by literature curation

The lipid bilayer surrounding any of the compartments that make up the trans-Golgi network. (Gene Ontology, GO_0032588)

Genes (55):
HLA-DQB1 FURIN SCYL2 HLA-DPB1 HLA-DRB4 HLA-DRA GNAS LGR5 CLIP3 MLANA GCC2 PLPP3 SLC30A6 TGOLN2 CALN1 ATG9A HLA-DPA1 PLEKHA8 TMEM165 GGA1 ATP7B HLA-DQA1 RAB31 VPS53 VPS52
HLA-DQB3 SCAMP2 CABP7 SLC24A5 SCAMP5 ATP7A KIF13A CLTA CLTC AP1B1 AP1G1 MARCHF1 AP1M1 AP1S1 HLA-DQA2 GOLPH3L LLGL1 AP1S2 AP1S3 MMP24 HLA-DRB3 HLA-DRB5 LGR6 HLA-DRB1 CD74
TMEM79 AP1M2 HLA-DQB2 STX6 PLD4
